Organism: Homo sapiens
Source: Enrichr library Rare Diseases AutoRIF Gene Lists
Set type: genes associated with a disease
Resource: https://amp.pharm.mssm.edu/geneshot/

Genes (9):
PAX2, NHEJ1, CHD7, BCR, GFAP, SALL4, SIX4, POLE, KIF26B

Set: Coloboma of optic nerve
